Organism: Homo sapiens
Source: Enrichr library Jensen DISEASES
Set type: genes associated with a disease
Resource: http://diseases.jensenlab.org/

Genes (9):
PTPN18, PTPN12, PSTPIP1, MEFV, MVK, PRTN3, LPIN2, CARD14, NLRP3

Gene list: Pyoderma gangrenosum
